Organism: Homo sapiens
Source: miEAA, GO Annotations indirect mature

microRNAs (4):
- hsa-miR-20a-5p
- hsa-let-7b-5p
- hsa-miR-148a-3p
- hsa-miR-142-3p

microRNA set: positive regulation of homophilic cell adhesion (GO:1903387)
